Organism: Homo sapiens
Source: ChIP-Atlas target genes
Method: ChIP-seq peaks within 1 kb of the transcription start site, averaged over public experiments; at most 1,000 genes are listed

Genes ranked by mean peak score (400):
NFE2L2 TRIM37 EIF3B PGAM1 CYP1B1 RPS12 NDUFA12 IFRD1 TMTC2 ERLN PCBP3 PRDM7 PET117 KAT14 CYP1A1 RNF224 SSBP2 ERCC6 KHNYN CBLN3 TPRA1 GLCCI1 NME1-NME2 NME1 MRPS23
ACBD6 TRPM3 ZNF668 ZNF646 ZC3H10 SMAP2 YARS1 S100PBP KSR2 CABP1 CDC50A RTBDN WDSUB1 EID2B SMN2 SMN1 LRRC58 TUFT1 YWHAG PAN3 FKBP9 PLCB1 SPRED1 DDHD1 GAD1
GRHL2 EPHA3 MADD AMZ2 SFXN2 ARL3 SFT2D3 GPANK1 CSNK2B C10orf143 C5orf24 HCCS NUFIP1 GPALPP1 SP1 BRMS1L SRCAP LOC730183 APRT AJUBA SOS1 CDC14B SYMPK IRX5 FOXA3
CRNDE LPP DCLRE1C CHN2 WDR73 ATXN7 RELA ADAP1 TSPAN4 POLR2L PLCG1 SZRD1 GPATCH2L FRAT1 ADARB1 SLC2A11 JARID2 TPD52L1 NQO1 EED DCLRE1B AP4B1 VDR OTUB1 TBC1D13
TMEM185A RNF139 ESRP1 THOC2 BCL2L12 RXRA SPRING1 RNFT2 ZSCAN25 CDKN1A SMARCD2 NRK SSNA1 ANAPC2 PRKAB2 CHD1L RPS6KA2 PPP4R3A SLC16A7 NECTIN4 ZNF778 FCHSD2 SAC3D1 NFE2L1 MAML3
TOR2A COQ7 TRIM9 TTLL4 TTLL12 PARD6B TSPEAR CREBRF SUGCT MPLKIP CD302 LSM14B H4C1 RNF150 ING5 FREM2 ARAF RIPOR2 ERBIN SUPT5H RTEL1 PLD1 POLR3B PAXBP1 MAGOHB
VAPA RBPJ SLX9 USP12 TCP11L2 ATF3 GHR RNF43 NPM1 PHKA1 TRMT10C VEZF1 NISCH COLEC12 LYRM2 C1QBP GULP1 AIFM1 ELF4 ZNF860 OSBPL10 TCTA RHOA TBC1D19 SLC3A2
SLC25A30 KDM3A TBC1D25 RNH1 ORC2 C16orf95 STAM2 MAP2K7 ZSCAN2 WDR45B REL COP1 TIA1 MYOF PTGES2 EXOSC6 AK2 TSPYL2 GAS2L3 CFL1 SIL1 RBM28 CEP15 POLR1E RUFY1
TMEM14B TBX2 PIK3R3 BATF MRPS15 CATSPER3 RALGAPA2 HBP1 H4C4 USF3 NTNG1 RANBP2 ATP2A2 HEATR6 ITPR1 COPS4 APEH CUTA TMEM259 NOB1 DKC1 CCNL1 USP1 RIN1 EMC2
SURF6 SEC11A HM13 SLC38A1 LHFPL6 SEC63 KCNK2 USP32 DTNA ZNF774 R3HDM2 RABGAP1L CACYBP ADGRE2 SHF SLC27A2 REXO4 PUS10 PEX13 LYSMD3 GREB1 PYCR3 QSOX1 KDM5B FAH
DDX43 PRDM10 EPB41 AP4E1 TGIF1 PTGES3 ATXN7L3 POLG2 CADPS HES1 FAAH AXDND1 RUNDC3B RBM48 PEX1 TMEM248 DDX3X TRIB1 PRELP KCTD9 KATNBL1 CDCA2 ADGRL2 IBA57 CDK20
LHX4 DYNLL1 TTI1 RPRD1B PROSER2 KIF23 CYCS VAPB AP3S1 SUPT16H MYBL1 AKR1E2 SIN3A OSR2 TRIP12 PREPL FBXO36 CAMKMT TGFB3 NAMPT SS18 RNF223 ICAM5 CREB3L2 PCF11
MAX MEAK7 GTF2A1 DEPTOR PAFAH2 PCNT MB21D2 HIPK3 ESCO1 ELOC DIMT1 C21orf58 KXD1 KLF10 DORIP1 B4GAT1 TGFA RPS6KA5 DGLUCY CCDC97 PRCP DDIAS NSG2 MBNL1 CDC20
THAP5 PWP1 DNAJB9 XXYLT1 TTC39A POLD4 INTS13 GNG12 FGFR1OP2 PABPC1 ITFG2 RBBP8NL LACTB ID1 H2BC21 STX11 NADK ZNF780A TMEM123 PTPN3 MAFG DECR2 WDPCP SDCBP NAAA
MDH1 TRMT10B XPO6 SAMD12 MORF4L2 GNAQ TAF13 SLC30A1 DTWD2 RIDA POP1 GLRX5 CAND1 OXR1 RSU1 RELT DHX9 ZNF750 RGMB PDAP1 GPBP1L1 BUD31 NME2 USP38 HLA-A
DTX4 MINK1 WBP4 SLC35A4 ELF1 BRWD1 APBB3 KIAA1958 HSDL2-AS1 SGO2 AIG1 ZNF770 ZNF141 EIF4G2 USP37 HIPK1 CNOT9 HNRNPH1 PRTFDC1 RRP15 ANKRD12 STBD1 PAFAH1B1 RRN3 NUDT15

Factor: AHRR (aryl hydrocarbon receptor repressor)
